ABplppppaa
Caenorhabditis elegans, Alliance of Genome Resources curated wild-type expression

embryonic cell

Identifier: WBbt:0006109
Parent terms: is a embryonic cell

Genes expressed here (4):
- egl-18 (Putative transcription factor egl-18): (Nematoda Life Stage, in situ reporter) PMID:11532911
- elt-6 (Transcription factor elt-6): (Nematoda Life Stage, in situ reporter) PMID:11532911
- mab-5 (Homeobox protein mab-5): (Nematoda Life Stage, in situ reporter) PMID:1363090
- ten-1 (EGF-like domain-containing protein;Teneurin-1;Tox-GHH domain-containing protein): (Nematoda Life Stage, in situ reporter) PMID:15936327
